Phenotype: increased circulating interleukin-17 level
Species: Mus musculus
Database: Mouse Genome Informatics, Mammalian Phenotype annotations of single-gene genotypes
Description: increase in the amount in the blood of a proinflammatory cytokine produced primarily by T-cells or their precursors
Identifier: MP:0008614
Synonyms: increased circulating IL-17 level; increased circulating IL17 level
Parent terms: is a abnormal circulating interleukin-17 level; is a increased circulating interleukin level

Genes whose perturbation gives this phenotype (18):
- Il22 (interleukin 22): Il22<tm1.1Lex>/Il22<tm1.1Lex> PMID:22038916
- Il23a (interleukin 23, alpha subunit p19): Il23a<tm1Ngh>/Il23a<tm1Ngh> PMID:22089030
- Ptpn6 (protein tyrosine phosphatase, non-receptor type 6): Ptpn6<m1Amgn>/Ptpn6<m1Amgn> PMID:19419305
- Nckap1l (NCK associated protein 1 like): Nckap1l<m1Iri>/Nckap1l<m1Iri> PMID:19015308
- Il23r (interleukin 23 receptor): Il23r<tm1.1Ngh>/Il23r<tm1.1Ngh> PMID:22089030
- Nfil3 (nuclear factor, interleukin 3, regulated): Nfil3<tm1Pbro>/Nfil3<tm1Pbro> PMID:24442434
- Adar (adenosine deaminase, RNA-specific): Adar<em3Qwan>/Adar<em3Qwan> PMID:34332594
- Tnfaip8 (tumor necrosis factor, alpha-induced protein 8): Tnfaip8<Gt(IST13629C1)Tigm>/Tnfaip8<Gt(IST13629C1)Tigm> PMID:25948814
- Plcd1 (phospholipase C, delta 1): Plcd1<tm1Tta>/Plcd1<tm1Tta> PMID:22805570
- Nfkbia (nuclear factor of kappa light polypeptide gene enhancer in B cells inhibitor, alpha): Nfkbia<tm1.1Pjc>/Nfkbia<tm1.1Pjc> PMID:20696914
- Il10ra (interleukin 10 receptor, alpha): Il10ra<tm1.2Jack>/Il10ra<tm1.2Jack> PMID:19941312
- Il10 (interleukin 10): Il10<tm1Cgn>/Il10<tm1Cgn> PMID:19941312
- Dusp22 (dual specificity phosphatase 22): Dusp22<tm1Tht>/Dusp22<tm1Tht> PMID:24714587
- Snrnp40 (small nuclear ribonucleoprotein 40 (U5)): Snrnp40<em1Btlr>/Snrnp40<swp> PMID:31427773
- Slc33a1 (solute carrier family 33 (acetyl-CoA transporter), member 1): Slc33a1<tm1.1Lpu>/Slc33a1<+> PMID:24828632
- Il2 (interleukin 2): Il2<tm1Hor>/Il2<tm1Hor> PMID:17363300
- Clec4a2 (C-type lectin domain family 4, member a2): Clec4a2<tm1Yiw>/Clec4a2<tm1Yiw> PMID:18204462
- Lyn (Lyn proto-oncogene, Src family tyrosine kinase): Lyn<tm1Sor>/Lyn<tm1Sor> PMID:23940344
